meiotic mismatch repair involved in reciprocal meiotic recombination
Saccharomyces cerevisiae S288C, Gene Ontology annotations

A system for the identification and correction of base-base mismatches, small insertion-deletion loops, and regions of heterology that are present in duplex DNA formed with strands from two recombining molecules resulting in meiotic recombination. Meiotic recombination is the cell cycle process in which double strand breaks are formed and repaired through a double Holliday junction intermediate.

Identifier: GO:0010777
Parent terms: is a meiotic mismatch repair; part of reciprocal meiotic recombination
Aspect: biological process
Evidence codes: IMP mutant phenotype

Genes annotated directly (1):
- MSH2 (mismatch repair ATPase MSH2): involved in, IMP PMID:41242522
